GO term: high-affinity L-glutamate transmembrane transporter activity
Species: Gallus gallus
Database: Gene Ontology annotations
Description: Enables the transfer of glutamate from one side of a membrane to the other. In high-affinity transport the transporter is able to bind the solute even if it is only present at very low concentrations.
Identifier: GO:0005314
Parent terms: is a L-glutamate transmembrane transporter activity; is a glutamate:sodium symporter activity
Aspect: molecular function
Evidence codes: IEA electronic annotation

Genes annotated directly (3):
- SLC1A1 (solute carrier family 1 member 1): enables, IEA
- SLC1A2 (solute carrier family 1 member 2): enables, IEA
- SLC1A3 (solute carrier family 1 member 3): enables, IEA
